Organism: Rattus norvegicus
Source: Gene Ontology annotations
Aspect: biological process
Evidence codes: IEA electronic annotation; IEP expression pattern; IMP mutant phenotype; ISO sequence orthology

Genes annotated directly (52):
- AABR07013776.1: involved in, IEA
- Calm1 (calmodulin 1): involved in, IEP PMID:10854758; IEA
- Calm2 (calmodulin 2): involved in, IEP PMID:10854758; IEA
- Calm3 (calmodulin 3): involved in, IEP PMID:10854758; IEA
- Cnr2 (cannabinoid receptor 2): involved in, IEP PMID:20067581
- Cxcl1 (C-X-C motif chemokine ligand 1): involved in, IEP PMID:19582783
- Cxcl2 (C-X-C motif chemokine ligand 2): involved in, IEP PMID:19582783
- Dcc (DCC netrin 1 receptor): involved in, IEP PMID:17996376
- Ddit3 (DNA-damage inducible transcript 3): involved in, IEP PMID:17105900
- Dpysl2 (dihydropyrimidinase-like 2): involved in, IEP PMID:20058175
- Drd1 (dopamine receptor D1): acts upstream of or within, ISO | involved in, IEP PMID:19145071
- Drd2 (dopamine receptor D2): acts upstream of or within, ISO | involved in, IEP PMID:19145071; IEA
- Edn1 (endothelin 1): involved in, IEA; ISO
- Ednra (endothelin receptor type A): involved in, ISO
- Egr1: involved in, IEP PMID:21229349
- Fosb (FosB proto-oncogene, AP-1 transcription factor subunit): involved in, IEP PMID:31373119
- Grin2b (glutamate ionotropic receptor NMDA type subunit 2B): involved in, IEP PMID:20422365
- Grm5 (glutamate metabotropic receptor 5): involved in, IEP PMID:11303782
- Hdac1 (histone deacetylase 1): involved in, IMP PMID:18632938
- Hdac2 (histone deacetylase 2): involved in, IEP PMID:22470541
- Hdac6 (histone deacetylase 6): involved in, IEP PMID:25452209
- Hdac9 (histone deacetylase 9): involved in, IEP PMID:25452209
- Icam1 (intercellular adhesion molecule 1): involved in, IEP PMID:21093552
- Il1b (interleukin 1 beta): involved in, IEP PMID:20374443
- Il6 (interleukin 6): involved in, IEP PMID:20374443; IEP PMID:31282647; IMP PMID:31282647
- Itgam (integrin subunit alpha M): involved in, IEP PMID:31282647
- Mb (myoglobin): involved in, IEP PMID:23608161
- Nr4a1 (nuclear receptor subfamily 4, group A, member 1): involved in, IMP PMID:29530712
- Nts (neurotensin): involved in, IEP PMID:9786410
- Oxt (oxytocin/neurophysin I prepropeptide): involved in, IEP PMID:17383105
- Oxtr (oxytocin receptor): involved in, IMP PMID:17383105; IEP PMID:28827541
- Ppp1r9b (protein phosphatase 1, regulatory subunit 9B): involved in, IEP PMID:19932152
- Ppp3ca (protein phosphatase 3 catalytic subunit alpha): involved in, IEP PMID:11954050
- Ppp3cb (protein phosphatase 3 catalytic subunit beta): involved in, IEP PMID:11954050
- Ptpn5 (protein tyrosine phosphatase, non-receptor type 5): involved in, IEP PMID:23711322
- Ranbp2 (RAN binding protein 2): involved in, IEP PMID:23711322
- Rasgrf1 (RAS protein-specific guanine nucleotide-releasing factor 1): involved in, IEP PMID:19686726
- Rgs10 (regulator of G-protein signaling 10): involved in, IEP PMID:26321241
- Rgs17 (regulator of G-protein signaling 17): involved in, IEP PMID:26321241
- Rgs2 (regulator of G-protein signaling 2): involved in, IEP PMID:26321241
- Rgs20 (regulator of G-protein signaling 20): involved in, IEP PMID:26321241
- Rgs4 (regulator of G-protein signaling 4): involved in, IEP PMID:26321241
- Rgs7 (regulator of G-protein signaling 7): involved in, IEP PMID:26321241
- Rgs8 (regulator of G-protein signaling 8): involved in, IEP PMID:26321241
- Rgs9 (regulator of G-protein signaling 9): involved in, IEP PMID:26321241
- Slc18a2 (solute carrier family 18 member A2): acts upstream of or within, ISO | involved in, IEP PMID:21159748
- Slc1a1 (solute carrier family 1 member 1): involved in, ISO
- Sod1 (superoxide dismutase 1): involved in, IEP PMID:18452277
- Suv39h1 (SUV39H1 histone lysine methyltransferase): involved in, IEP PMID:18632938
- Th (tyrosine hydroxylase): involved in, IEP PMID:21078367
- Tnf (tumor necrosis factor): involved in, IEP PMID:20374443
- Trdmt1 (tRNA aspartic acid methyltransferase 1): involved in, IEP PMID:15542706

Genes annotated directly: acts upstream of or within, ISO (15):
Adora2a Adra1b Asic1 Comt Dbh Drd3 Drd4 Drd5 Gnal Grin1 Grin2a Hprt1 Nr4a2 Pde1b Ppp1r1b

GO term: response to amphetamine
Any process that results in a change in state or activity of a cell or an organism (in terms of movement, secretion, enzyme production, gene expression, etc.) as a result of an amphetamine stimulus. Amphetamines consist of a group of compounds related to alpha-methylphenethylamine.
Identifier: GO:0001975
Parent terms: is a response to amine
